Gene set: MP_DECREASED_LEAN_BODY_MASS
Species: Mus musculus
Database: MSigDB 2026.2.Mm, Mammalian Phenotype Ontology
Description: reduced amount of the fat-free physical bulk or volume of the body including all its components except adipose (fat) tissue
Exact source: MP:0003961

Members (445):
Prmt7, Tnfsf11, Rab8a, Slc25a15, Scube3, Adora2a, C1qtnf2, Gpr45, Nsun2, Mical2, Lrrk1, Kat14, Ostm1, Agrp, Fam81b, Jkamp, Nmur2, Tsga13, Leap2, Elk4, Edrf1, Mysm1, Pigf, Fgf13, Zfp593,
Slc40a1, Cystm1, Zfp30, Dnase1l2, Scn11a, Fut4, Ark2n, Kremen1, Clpp, Ythdc2, Mamld1, Tg, Asnsd1, AU040320, Dll1, Aspm, Sst, Lep, Smc6, Cfap47, Foxp2, Pfkp, Sox8, Pcyox1l, Pcx,
Mcmbp, Tmem108, Slc15a1, Prdm14, Tspan9, Osbpl11, Nfic, Dnmt3a, Fshr, Selenop, Ube2j1, Mcph1, Cdv3, Stim1, Pcm1, Ace2, Hsf5, Ism1, Alg8, Cdipt, 3425401B19Rik, 2210408I21Rik, Helq, Selenok, Notum,
Xrcc5, Spn, Gabrg3, Cisd2, Klhl22, Pfdn5, Fyn, Pnliprp1, Camsap3, Fbxl3, Lmod1, Bbs2, Dgkd, Uhrf2, Mrps22, Pias2, Fnip1, Mboat7, Mc4r, Zcchc2, Aadacl4, Camk1d, Dcaf15, Trip13, Snap47,
Baz2b, Adam32, Ppp2r5c, Minar2, Degs1, Ttc7, Ddx10, Preb, Marveld3, Grin2d, Sun2, Ptgr1, Pamr1, Pik3ca, Fadd, Herc2, Gnptab, Syt1, Cox4i2, Dmxl2, Tmsb10, Plac9, Papola, Atl2, Tulp3,
Sms, Tbc1d1, Chd7, Fto, Trappc9, Gimap6, Agbl1, Gmds, Cyb561, Cep89, Usp33, Topors, Slc30a7, Miga2, Phlpp1, Mmp20, Erlin1, Slco4c1, Rab23, Ncbp3, Osr1, Eomes, Ilrun, Ddx17, Flt3,
Maf1, Spp1, Dusp26, Nfkb1, Adgra1, Prpf31, Hmgxb4, Upb1, Cd27, Nexmif, Ldlr, Ppp1r11, Rbms1, Tmco6, Serinc1, Emc3, Ptp4a2, Brat1, Kash5, Gulo, Ces5a, Stag3, Gng13, Adcy3, Grik4,
Pxylp1, Rabl2, Sppl3, Arhgap21, Gsto1, Acrv1, Ap1g1, Pfas, Sec61a1, Lncpint, Dpp9, C1qtnf9, Eif1ad, Mfsd2a, Elmod2, 4930447C04Rik, G2e3, Padi3, Npy6r, Pparg, Dicer1, Card14, Mc3r, Negr1, Usp42,
Hmgcs2, Bicral, Slc6a19, Ghrh, Syce2, Cbx4, Alkbh7, Akap9, Foxn4, Hdgfl3, Stk10, Aif1, Ptx4, F2, Gm94, Zdhhc16, Ltbp3, Inpp5a, Zc3hc1, Cpap, Ghrhr, Dnajc19, Itgae, Tpgs2, Cnih1,
Sparc, Slc6a4, 2510009E07Rik, Nbea, Mindy2, Phkb, Zfp629, Tmem163, Tnfsf18, Fgf10, Rufy1, Acsl3, Rab28, Chchd3, Tfeb, Hspg2, Zbtb45, Carhsp1, Dnaaf5, Cnep1r1, Ube4a, Pappa, Ndufa10, Syk, Mcu,
Emc8, Phf6, Prc1, Tcf20, Nxnl2, Dnai2, Ube2j2, H6pd, Cnot4, Gnrh1, Irag1, Rhobtb3, Rsbn1, Hkdc1, Bbs5, Arl10, Nans, Ppard, Pde10a, Map7d1, Crlf3, Pth1r, Rgs9, Ap1g2, Pyy,
Agpat5, Pdia6, Mtor, Bud13, Rspo1, Kmt2e, Tcf7l2, Spidr, Zfp202, Ghr, Tram1, Atp5f1a, Fbf1, Tle4, Rps9, Cep19, Herc1, Fndc9, Kcnab2, Xxylt1, Heca, Acss3, Iqsec3, Hhatl, Tmem129,
Pde8a, Vps13b, Pnisr, Fancl, Flnb, Eif4g1, Hmgn1, Mrap2, Mmaa, Rrm2b, Kti12, Zfp462, Cdk5rap2, Dguok, Rwdd2a, Coq2, Becn1, Fastkd3, Slc25a25, Lepr, Gmps, Cntnap5a, Fst, Gdf15, Dhx57,
Cyp19a1, Usp38, Magel2, Shtn1, Adipor2, Mpv17l2, Gzf1, Apmap, Vps25, Ube2d3, Ppargc1a, Usp13, Cdh19, Fos, Fbn1, Pik3c2a, Nup205, Stau2, Ppa1, Mib2, Atg4b, F7, Ccdc198, Immp2l, Il31ra,
Hmgb1, Trpa1, Gnas, Rhot2, Duoxa2, Htr2b, Swt1, Prr5, Kiss1r, Pdyn, Dnajc10, Sun1, Stra6, Aldh3b1, Ints12, Thsd7a, Pxk, Peds1, C1rl, Trappc10, Smc3, Cyp17a1, Calm1, Gh, Mylk4,
Elovl5, Dpp8, Fndc3a, Ech1, Mir129-2, Bbx, Akt1, Zfp746, Gpr15, Gnl1, Greb1l, Npy5r, Msi2, Alg13, Rbpms2, Dus1l, Grm3, Acot11, Clrn2, Gpr39, Htr2c, Gprc6a, Snap25, Atp8b4, Tenm4,
Dlk1, Acsl4, Arv1, Dnd1, Rbm45, Mitd1, Igf2bp2, Arl4d, Sppl2b, Lmod3, Slc38a10, Tceal1, Gpatch4, Ppp2r2a, Ttll1, Kbtbd8, Prss48, Shh, Faf1, Zfp467, Cdc27, Cdc42ep5, C4b, Eif3f, Tsn,
Zfp92, Lpin1, Alpk2, Ptpn2, Atp6v0b, Pttg1ip, Arap1, Nhlh2, Mars2, Dusp3, Glp1r, Tmem161b, Thoc1, Id2, Inpp1, Tm2d3, Creb3, Scp2, Mcidas, Agpat4
